microRNA set: lithium ion binding (GO:0031403)
Species: Mus musculus
Database: miEAA, GO Annotations indirect mature

microRNAs (39):
mmu-miR-1195, mmu-miR-1199-5p, mmu-miR-1896, mmu-miR-1933-3p, mmu-miR-1b-5p, mmu-miR-297b-3p, mmu-miR-298-5p, mmu-miR-3076-5p, mmu-miR-3089-5p, mmu-miR-3100-3p, mmu-miR-3105-3p, mmu-miR-340-5p, mmu-miR-374c-5p, mmu-miR-431-5p, mmu-miR-466a-3p, mmu-miR-466b-3p, mmu-miR-466c-3p, mmu-miR-466d-3p, mmu-miR-466d-5p, mmu-miR-466e-3p, mmu-miR-466i-5p, mmu-miR-466k, mmu-miR-466m-3p, mmu-miR-466n-3p, mmu-miR-466o-3p,
mmu-miR-466p-3p, mmu-miR-467g, mmu-miR-542-3p, mmu-miR-665-3p, mmu-miR-669e-5p, mmu-miR-669m-3p, mmu-miR-679-5p, mmu-miR-703, mmu-miR-706, mmu-miR-709, mmu-miR-804, mmu-miR-876-5p, mmu-miR-881-3p, mmu-miR-9-5p
